pre-B cell allelic exclusion
Bos taurus, Gene Ontology annotations

Expression of a single heavy chain allele during pre-B cell differentiation.

Identifier: GO:0002331
Synonyms: pre-B lymphocyte allelic exclusion
Parent terms: is a regulation of gene expression; part of pre-B cell differentiation
Aspect: biological process
Evidence codes: IEA electronic annotation

Genes annotated directly (2):
- RAG2 (recombination activating 2): involved in, IEA
- RAG1 (recombination activating 1): involved in, IEA
